Factor: cbt (cabut)
Species: Drosophila melanogaster
Database: GTRD 18.06
Method: at least one ChIP-seq meta-cluster of the factor in the promoter, -1000 to +100 bp from the transcription start site

Bound genes (1227):
14-3-3epsilon, ABCB7, Abcd1, abd-A, ACOX1, Act5C, ACXD, Ada3, AdipoR, Aduk, Aef1, Afti, ago, AGO1, Agps, Ahcy, akirin, al, Aldh-III, Alg3, alien, alpha-Man-Ia, Amun, ana3, Ank2,
Ankle2, aos, ap, AP-1mu, AP-2alpha, aph-1, aPKC, Appl, Aptx, ara, Arf6, ari-1, Arl1, Arl5, Arms, Arpc2, Ars2, Art7, asRNA:CR42547, asRNA:CR42871, asRNA:CR43425, asRNA:CR43481, asRNA:CR44107, asRNA:CR44169, asRNA:CR44293,
asRNA:CR44962, asRNA:CR45481, asRNA:CR45612, asRNA:CR45895, asRNA:CR46082, asRNA:CR46104, Asx, ATbp, Atg18a, Atg2, Atg5, Atpalpha, ATPsynE, ATPsyngamma, Atx2, Axn, Axud1, B-H1, B-H2, B4, B52, bab2, babo, Bap60, barc,
barr, BBIP1, BCAS2, BckdhB, BCL7-like, ben, betaGlu, Bgb, bi, BI-1, Bicra, bigmax, bin3, bmm, boi, Boot, BORCS6, Brd7-9, brm, Bruce, brun, bsd, Bsg, bsk, BtbVII,
btd, btn, Buffy, Bug22, bur, bves, by, byn, bys, c(3)G, C15, ca, Cap-H2, caps, CASK, caup, cbt, CCHa1-R, Cchl, Cdc7, Cdk12, cert, CG10011, CG10026, CG10077,
CG10171, CG10232, CG10286, CG10321, CG10555, CG10646, CG10657, CG10731, CG10803, CG10949, CG10973, CG10984, CG11035, CG11050, CG11089, CG11122, CG11267, CG11362, CG11403, CG11409, CG11593, CG1161, CG11658, CG11779, CG11839,
CG11920, CG11975, CG11980, CG11999, CG12010, CG12016, CG12024, CG12025, CG12091, CG12093, CG12096, CG12129, CG12194, CG12321, CG12547, CG1265, CG12818, CG12929, CG12945, CG12991, CG13016, CG13018, CG1309, CG1317, CG13484,
CG13560, CG13585, CG13599, CG13625, CG13671, CG13689, CG13917, CG13926, CG13949, CG13996, CG14043, CG1407, CG14244, CG14270, CG14322, CG14464, CG14645, CG14650, CG14767, CG14965, CG14968, CG15011, CG15111, CG15118, CG15120,
CG15445, CG15465, CG15601, CG1598, CG16721, CG16974, CG17068, CG17121, CG17129, CG17141, CG17271, CG17486, CG17597, CG17683, CG17746, CG17807, CG17883, CG18048, CG18661, CG18766, CG1943, CG2017, CG2124, CG2126, CG2614,
CG2909, CG2926, CG2931, CG3038, CG30383, CG30496, CG3071, CG3107, CG31100, CG31122, CG31142, CG31224, CG31381, CG31457, CG31626, CG31635, CG31717, CG31998, CG32022, CG3226, CG32428, CG32486, CG32533, CG32554, CG32706,
CG32767, CG33111, CG33155, CG33203, CG33230, CG33331, CG33332, CG3337, CG33672, CG34001, CG34015, CG34126, CG34174, CG3500, CG3520, CG3652, CG3726, CG3744, CG3764, CG3847, CG3902, CG3918, CG40191, CG4022, CG4036,
CG4080, CG41128, CG42340, CG42360, CG42361, CG4239, CG42535, CG42536, CG42637, CG42724, CG42747, CG42806, CG4293, CG4294, CG43229, CG43295, CG4360, CG43658, CG43954, CG4452, CG4455, CG45085, CG45088, CG45263, CG4598,
CG46315, CG4707, CG4766, CG4949, CG4972, CG5013, CG5056, CG5068, CG5339, CG5439, CG5611, CG5676, CG5793, CG5828, CG5861, CG5885, CG5916, CG5921, CG6094, CG6191, CG6254, CG6324, CG6420, CG6424, CG6428,
CG6511, CG6650, CG6685, CG6693, CG6707, CG6805, CG6928, CG6961, CG6983, CG7029, CG7044, CG7071, CG7156, CG7275, CG7369, CG7484, CG7536, CG7544, CG7564, CG7639, CG7694, CG7878, CG7997, CG8026, CG8067,
CG8089, CG8135, CG8155, CG8188, CG8192, CG8195, CG8249, CG8298, CG8507, CG8526, CG8531, CG8545, CG8569, CG8611, CG8635, CG8675, CG8778, CG8818, CG8833, CG8839, CG8841, CG8892, CG8993, CG9008, CG9018,
CG9084, CG9154, CG9175, CG9281, CG9344, CG9356, CG9393, CG9467, CG9577, CG9630, CG9752, CG9776, CG9799, CG9875, CG9922, CG9948, CG9988, CG9992, chas, chb, Chchd2, Chchd3, chif, CHOp24, chrb,
Ciz1, CkIalpha, CkIIalpha-i1, CkIIbeta, ckn, ClpP, cnc, cni, comm, conv, Coq2, Coq7, Coq9, CoRest, Corin, coro, cos, COX5A, COX7B, Cpsf160, CR15345, CR33222, CR43727, CrebB, Crk,
crol, Crtc, Csk, CSN6, CSN7, CstF64, csw, ct, Ctf4, Ctr1B, CtsL4, cu, cue, Cul5, cyst, D, D2hgdh, DAAM, Dab, dac, dan, Daxx, DCAF12, Dci, dco,
DCTN1-p150, Deaf1, Dek, deltaCOP, Det, Dfd, dgt5, Dhc98D, Dhps, Dhx15, Diap1, DIP1, disco, disco-r, dj-1beta, Dlc90F, Dlic, dmrt93B, dmt, Dmtn, Doa, Doc1, Doc2, Doc3, Dok,
dop, Dpm2, dpp, Droj2, Dronc, drpr, dsd, Dso2, Dys, E(var)3-9, e(y)3, E2f2, E5, eas, ebi, Edem1, Edem2, Edg84A, eEF1delta, eEF1gamma, eEF5, Efa6, eff, egl, eIF3c,
eIF3e, eIF4E1, eIF4G2, eIF4H1, elB, Elp1, Elp2, Elp4, Elys, emb, EMC1, en, endos, Eno, enok, Enoph, ens, Epg5, epsilonCOP, Ero1L, ERR, Ets97D, exex, ey, eya,
eyg, faf, Fak, Fancm, fand, FASN1, Fatp1, FBgn0003888, FBgn0022772, FBgn0028993, FBgn0030170, FBgn0031821, FBgn0031842, FBgn0033356, FBgn0035707, FBgn0035987, FBgn0036998, FBgn0036999, FBgn0038421, FBgn0039959, FBgn0053199, FBgn0259234, FBgn0259704, FBgn0259705, FBgn0261014,
FBgn0261353, FBgn0261381, FBgn0264740, FBgn0264741, FBgn0264751, FBgn0267727, Fbl6, Fen1, Fibp, fj, Fmr1, fra, fray, frj, Frl, fs(1)h, fs(1)N, fsd, fwe, fy, fzy, G9a, Gabat, GABPI, Gale,
Galk, Galphai, gammaTub23C, garz, Gbeta13F, Gbs-70E, GCC185, gcl, gek, Gga, Girdin, Git, Gk2, gkt, glo, goe, Gorab, Gp150, gpp, Gprk1, Gprk2, Graf, Grip91, grn, grp,
gsb, Gsc, GstD1, GstT2, GstT4, Gug, Gyc76C, Gyf, H15, H2.0, Hakai, hay, HBS1, Hecw, Hel25E, Hel89B, her, Herp, HGTX, His-Psi:CR33805, His1:CG33804, His1:CG33807, His2A:CG33865, His4:CG33907, Hmgcr,
Hmr, Hmu, Hnf4, HnRNP-K, Hph, hpo, hpRNA:CR18854, Hr39, Hrb87F, Hrs, Hsc70-5, Hsp110, Hsp22, Hsp23, Hsp26, Hsp27, Hsp68, Hsp70Ab, Hsp70Ba, Hsp83, hth, htk, Hyls1, icln, Ide,
Idh3a, Idh3b, IKKbeta, Imp, indra, Ino80, InR, IntS9, inv, Invadolysin, Ip259, Ipk1, iPLA2-VIA, Ir60e, Ire1, Iswi, Itpr, jagn, jar, jigr1, JMJD4, JMJD6, Jon65Ai, jvl, kay,
Keap1, klar, Klc, KLHL18, Klp67A, KP78a, KP78b, Kr-h2, Krn, kuk, kuz, l(2)05714, l(2)34Fd, l(2)gl, l(2)k05819, l(2)k10201, l(3)04053, l(3)05822, l(3)73Ah, l(3)psg2, lab, Lam, lama, Lap1, Lar,
larp, Lasp, lbe, lbk, lbl, lectin-22C, Lim1, lin, Lipt2, Lmpt, lncRNA:CR32111, lncRNA:CR33963, lncRNA:CR42861, lncRNA:CR43431, lncRNA:CR43498, lncRNA:CR43686, lncRNA:CR43724, lncRNA:CR44016, lncRNA:CR44032, lncRNA:CR44078, lncRNA:CR44172, lncRNA:CR44274, lncRNA:CR44334, lncRNA:CR44441, lncRNA:CR44498,
lncRNA:CR44539, lncRNA:CR44593, lncRNA:CR44619, lncRNA:CR44712, lncRNA:CR44809, lncRNA:CR44814, lncRNA:CR44904, lncRNA:CR44933, lncRNA:CR44999, lncRNA:CR45212, lncRNA:CR45215, lncRNA:CR45248, lncRNA:CR45267, lncRNA:CR45321, lncRNA:CR45559, lncRNA:CR45595, lncRNA:CR45632, lncRNA:CR45668, lncRNA:CR46009, lncRNA:CR46015, lncRNA:CR46085, lncRNA:CR46336, lncRNA:Hsromega, lncRNA:iab8, lok,
LPCAT, Lpt, LRR, Lrr47, LTV1, LysRS, m-cup, Mad, mad2, Madm, Maf1, mahj, mam, mamo, Marf, mask, Mau2, MBD-like, mbl, Mbs, Mcad, Mcm10, Mcr, MCTS1, MCU,
me31B, MED10, MED17, MED7, mei-S332, Meics, meigo, MESR4, Mettl2, MFS17, MFS18, Mgat2, mh, Mic26-27, MICAL-like, MICU3, mid, mip130, mip40, mir-4974, mir-967, Miro, mirr, mld, MnM,
Mnn1, mor, Mpp6, Mppe, Mrgn1, Mrm2, mRpL3, mRpL37, mRpL53, mRpS14, mRpS17, mRpS21, mRpS30, msps, mt:ATPase6, mt:ATPase8, mt:tRNA:Asp-GTC, mt:tRNA:Cys-GCA, mt:tRNA:Lys-CTT, mt:tRNA:Tyr-GTA, MTA1-like, mtgo, mthl1, mthl15, mthl9,
Mtl, Mtmr6, mtsh, mub, muc, mus101, mus301, Muted, Mvk, Mybbp1A, Myc, Myo31DF, mys, Naa15-16, Naa30A, Nak, nanos, Naus, Naxe, ncd, ND-18, ND-42, Ndfip, Nedd4, Nelf-A,
nesd, ninaG, NiPp1, Nle, nmd, Nmt, Nnf1a, nod, Non1, nonA, Nop60B, Npc1a, Nprl3, nrv2, nsl1, Ntan1, nub, nudE, numb, Nup43, Nup62, Nxf3, nxf4, nyo, oc,
ocm, odd, opa, Optix, osa, otp, ova, p38b, p47, P58IPK, Paf-AHalpha, Paip2, PAN3, Papst2, par-6, pasi2, PCB, pcm, PDCD-5, pdm3, pds5, PDZ-GEF, peb, Pex13, Pgant4,
Pgant5, Pgi, ph-p, Phf7, pho, phr, Pi3K21B, pie, PIG-C, PIG-Q, PIG-T, PIG-Wb, pippin, pita, Plc21C, Plekhm1, PNPase, pnr, pns, PolA1, polo, PolZ2, Pop2, porin, Poxm,
Pp2A-29B, Ppcs, ppk29, PpV, prd, pre-mod(mdg4)-AB, pre-mod(mdg4)-AD, pre-mod(mdg4)-AE, pre-mod(mdg4)-C, pre-mod(mdg4)-E, pre-mod(mdg4)-U, pre-mod(mdg4)-V, pre-mod(mdg4)-W, pre-mod(mdg4)-X, pre-mod(mdg4)-Y, promL, Prosalpha5, Prosalpha6, prtp, Prx2, Psa, PTP-ER, Ptp69D, Ptx1, Pvr,
px, Pxt, r-l, r2d2, Rab10, Rab11, Rab14, Rab35, Rab5, Rack1, Ranbp21, RanBPM, Rap1, Rap2l, RapGAP1, Ravus, rb, Rbcn-3B, Rbf, Rbfox1, Rbp1, Rbp1-like, Rca1, Rcd-1, Rcd5,
Ref1, REPTOR-BP, retm, RFeSP, rg, Rheb, rho-7, RhoBTB, RhoGAP16F, RhoGAP54D, RhoGAP92B, RhoGEF4, RhoU, rib, ric8a, Rilpl, Rint1, Rme-8, RN-tre, RNASEK, Roc2, Ror, RpL12, RpL15, RpL18A,
RpL22, RpL26, RpL3, RpL31, RpL36, RpL39, RpL4, RpL6, Rpn10, Rpn2, Rpn8, Rpn9, RpS10b, RpS16, RpS20, RpS27A, RpS28a, RpS3, RpS5a, RpS6, Rpt2, Rpt3, Rrp1, Rrp40, Rrp6,
Rsf1, rtv, rumi, rux, S6KL, SAK, salm, Sar1, Sbf, scaf6, Scamp, SCAP, ScpX, Scr, SdhC, sdk, Sec23, Sec3, Sec61alpha, sei, Setx, Sf3b1, Sf3b2, Sf3b6, Sfmbt,
SH3PX1, shams, Shmt, shot, sip3, Sirt2, Slbp, slgA, Slik, Slmap, slmb, SMC1, SmD1, SmD2, Smn, smp-30, sncRNA:430t, sncRNA:641, snoRNA:gcl-a, snoRNA:Me18S-C1096, snoRNA:Me18S-C419, snoRNA:Me28S-G2173, snoRNA:Me28S-G3255a, snoRNA:Or-aca2, snoRNA:Or-aca5,
snoRNA:Psi18S-1295, snoRNA:Psi28S-2562, snoRNA:Psi28S-2949, sNPF, Snrk, SNRPG, snu, Snx21, so, Sox102F, Sox21b, SoxN, Sp1, spas, spn-B, Spn88Eb, spoon, Sps1, Spt3, Spt5, Sptz, SREBP, srp, Sry-delta, ss,
Ssb-c31a, ssp2, stck, strat, Stt3B, stv, Su(dx), Su(var)205, Su(var)3-3, Su(var)3-7, Su(z)2, Sumo, Surf6, svp, swa, Sym, Syx5, Syx6, Tab2, Taf13, TAF1B, Taf7, Tango2, Tango5, Tango6,
tank, tant, Tapdelta, Tbc1d22, TBPH, Tctp, Tdrd3, Tektin-C, temp, tey, TfIIA-S, TfIIB, tho2, Tim17b, Tim9a, tin, Tis11, Tmem214, Tnpo, Tom20, Tom7, Top2, toy, Tpi, trbd,
Trc8, trh, Trmt112, tRNA:Ala-AGC-2-8, tRNA:Val-TAC-1-1, Trpgamma, Trpm, TrpRS, Try29F, Tsen15, Tsp42Ed, Tsp42Ee, Tsp42Ef, tsr, Ttc7, tth, TTLL4B, ttv, tun, tup, Tusp, twi, tws, U2af38, U2af50,
U4-U6-60K, Uba1, Ubc6, UbcE2M, Uch, Ufl1, Uhg4, unc, unc-119, unc-4, unpg, upSET, Usp12-46, Usp14, Usp16-45, Usp2, Usp20-33, Usp30, Usp5, vg, vih, vlc, vn, Vps13D, Vps16A,
Vps16B, Vps45, Vps52, Vrp1, Vsx1, Vsx2, vvl, w, wap, wcy, Wdfy2, wech, wg, wgn, WRNexo, wts, Xbp1, yata, YL-1, Ythdc1, z, Zdhhc8, zf30C, Zmynd8, ZnT49B,
ZnT63C, zpg
